GO term: U4 snRNP
Species: Bos taurus
Database: Gene Ontology annotations
Description: A ribonucleoprotein complex that contains small nuclear RNA U4, a heptameric ring of Sm proteins, as well as several proteins that are unique to the U4 snRNP, most of which remain associated with the U4 snRNA both while the U4 snRNP is free or assembled into the U4/U6 snRNP or into a series of spliceosomal complexes.
Identifier: GO:0005687
Synonyms: snRNP U4
Parent terms: is a spliceosomal snRNP complex
Aspect: cellular component
Evidence codes: IBA biological aspect of ancestor; IEA electronic annotation; ISS sequence or structural similarity

Genes annotated directly (9):
- LOC112442676 (small nuclear ribonucleoprotein E-like): part of, IBA; IEA
- LOC107132556 (small nuclear ribonucleoprotein G-like): part of, IBA
- SNRPN (small nuclear ribonucleoprotein polypeptide N): part of, IBA
- SNRPF (small nuclear ribonucleoprotein polypeptide F): part of, ISS
- SNRPG (small nuclear ribonucleoprotein polypeptide G): part of, ISS; IBA
- SNRPE (small nuclear ribonucleoprotein polypeptide E): part of, ISS; IBA
- SNRPD1 (small nuclear ribonucleoprotein D1 polypeptide): part of, IBA; ISS
- SNRPB (small nuclear ribonucleoprotein polypeptides B and B1): part of, IBA; IEA; ISS
- SNRPD2 (small nuclear ribonucleoprotein D2 polypeptide): part of, ISS; IEA

Genes annotated directly: part of, IEA (13):
- A0A3Q1M0D1
- A0ABI0NQ32
- Bos taurus (cattle) U4 spliceosomal RNA (ENSBTAG00000043625.2)
- Bos taurus (cattle) U4 spliceosomal RNA (ENSBTAG00000043625.3)
- Bos taurus (cattle) U4 spliceosomal RNA (ENSBTAG00000044452.3)
- Bos taurus (cattle) U4 spliceosomal RNA (ENSBTAG00000044452.4)
- Bos taurus (cattle) U4 spliceosomal RNA (ENSBTAG00000044700.2)
- Bos taurus (cattle) U4 spliceosomal RNA (ENSBTAG00000044700.3)
- DDX39B (DExD-box helicase 39B)
- F1ME11
- LOC112442112 (U4 spliceosomal RNA)
- LOC112448176 (uncharacterized LOC112448176)
- PRPF31 (pre-mRNA processing factor 31)

Complexes and other annotated entities (5):
- U4 spliceosomal RNA (ENSBTAG00000043668.2): part of, IEA
- U4 spliceosomal RNA (ENSBTAG00000043690.2): part of, IEA
- U4 spliceosomal RNA (ENSBTAG00000043707.2): part of, IEA
- U4 spliceosomal RNA (ENSBTAG00000043883.2): part of, IEA
- U4 spliceosomal RNA (ENSBTAG00000044815.2): part of, IEA
